Organism: Homo sapiens
Source: Harmonizome dataset GeneRIF Biological Term Annotations
Set type: biological term
Association: gene-biological term associations from literature-supported statements describing functions of genes
Measurement: association by literature curation

Genes (61):
ADIPOQ, ADRB3, AHI1, ALPI, ANP32A, APC, APOE, BCL2, BDNF, CARTPT, CRH, CYP1A2, CYP3A4, DOK7, FASN, FBXO32, FOS, FOXO1, FSTL3, G6PC1, GCG, GCK, GDNF, GHRL, GHSR,
GNRH1, HCRT, HNF4A, HRH3, HTR2C, IL6, INS, IRS4, LEP, LEPR, MC4R, MSTN, MTOR, NMS, NMU, NPFFR2, NPW, NPY, NPY2R, PLAAT3, PLD1, POLG, POMC, PTHLH, PYY,
RAI1, RLN3, S100A9, S100B, SIRT1, SMARCD3, SMURF1, SPHK1, TMEM18, TRPV6, TSLP

Gene list: feeding
